Downregulation of TGF-beta receptor signaling
Homo sapiens, Harmonizome dataset Reactome Pathways 2014

Link: http://www.reactome.org/PathwayBrowser/#/R-HSA-2173788
Set type: pathway

Genes (26):
- BAMBI (BMP and activin membrane bound inhibitor)
- MTMR4 (myotubularin related protein 4)
- NEDD4L (NEDD4 like E3 ubiquitin protein ligase)
- PMEPA1 (prostate transmembrane protein, androgen induced 1)
- PPP1CA (protein phosphatase 1 catalytic subunit alpha)
- PPP1CB (protein phosphatase 1 catalytic subunit beta)
- PPP1CC (protein phosphatase 1 catalytic subunit gamma)
- PPP1R15A (protein phosphatase 1 regulatory subunit 15A)
- RPS27A (ribosomal protein S27a)
- SMAD2 (SMAD family member 2)
- SMAD3 (SMAD family member 3)
- SMAD7 (SMAD family member 7)
- SMURF1 (SMAD specific E3 ubiquitin protein ligase 1)
- SMURF2 (SMAD specific E3 ubiquitin protein ligase 2)
- STRAP (serine/threonine kinase receptor associated protein)
- STUB1 (STIP1 homology and U-box containing protein 1)
- TGFB1 (transforming growth factor beta 1)
- TGFBR1 (transforming growth factor beta receptor 1)
- TGFBR2 (transforming growth factor beta receptor 2)
- UBA52 (ubiquitin A-52 residue ribosomal protein fusion product 1)
- UBB (ubiquitin B)
- UBC (ubiquitin C)
- UCHL5 (ubiquitin C-terminal hydrolase L5)
- USP15 (ubiquitin specific peptidase 15)
- XPO1 (exportin 1)
- ZFYVE9 (zinc finger FYVE-type containing 9)
